Organism: Mus musculus
Source: miEAA, NPInter mature

microRNAs (12):
mmu-miR-320-3p mmu-miR-721 mmu-miR-130a-3p mmu-miR-204-5p mmu-miR-6341 mmu-miR-301b-3p mmu-miR-130c mmu-miR-301a-3p mmu-miR-6389 mmu-miR-7670-3p mmu-miR-130b-3p mmu-miR-211-5p

microRNA set: Ak4
